microRNA set: RP11-864J10.4
Species: Homo sapiens
Database: miEAA, NPInter mature

microRNAs (7):
- hsa-miR-10a-3p
- hsa-miR-10b-3p
- hsa-miR-15b-5p
- hsa-miR-16-1-3p
- hsa-miR-195-3p
- hsa-miR-424-5p
- hsa-miR-497-3p
